# positive regulation of adenylate cyclase activity

Organism: Bos taurus
Source: Gene Ontology annotations
Aspect: biological process
Evidence codes: ISS sequence or structural similarity

Any process that activates or increases the frequency, rate or extent of adenylate cyclase activity.

Genes annotated directly (1):
- STIM1 (stromal interaction molecule 1): involved in, ISS

Identifier: GO:0045762
Synonyms: positive regulation of adenylyl cyclase activity; up regulation of adenylate cyclase activity; up-regulation of adenylate cyclase activity; upregulation of adenylate cyclase activity
Parent terms: is a positive regulation of cyclase activity; is a regulation of adenylate cyclase activity; is a positive regulation of lyase activity
